Organism: Drosophila melanogaster
Source: FlyBase phenotype annotations (phenotypic class, or the anatomical structure affected)

Genes whose perturbation gives this phenotype (5):
- Egfr (Epidermal growth factor receptor): Egfr<f2> PMID:9637680
- svp (seven up): svp<1> PMID:9637680
- rho (rhomboid): rho<7M43> PMID:9637680
- S (Star): S<IIN> PMID:9637680
- pnt (pointed): pnt<Δ88> PMID:9637680

Phenotype: embryonic posterior Malpighian tubule
Posterior Malpighian tubule of the embryo.
Identifier: FBbt:00005635
Parent terms: is a embryonic Malpighian tubule; is a posterior Malpighian tubule; is a posterior ectoderm derivative
